absent strial basal cell tight junctions
Mus musculus, Mouse Genome Informatics, Mammalian Phenotype annotations of single-gene genotypes

absence of tight junctions from the basal cell layer of stria vascularis, resulting in destruction of the paracellular barrier between basal cells; loss of basal cell tight junctions renders the intrastrial space open to perilymph and abolishes its electrical isolation

Identifier: MP:0004464
Parent terms: is a abnormal strial basal cell morphology

Genes whose perturbation gives this phenotype (1):
- Cldn11 (claudin 11): Cldn11<tm1Ral>/Cldn11<tm1Ral> PMID:15306639; Cldn11<tm1Sts>/Cldn11<tm1Sts> PMID:15456848
